# RP11-1100L3.8

Organism: Homo sapiens
Source: miEAA, NPInter mature

microRNAs (38):
hsa-miR-106a-3p, hsa-miR-106b-3p, hsa-miR-129-2-3p, hsa-miR-129-5p, hsa-miR-134-5p, hsa-miR-205-5p, hsa-miR-20b-3p, hsa-miR-212-5p, hsa-miR-29a-5p, hsa-miR-29b-2-5p, hsa-miR-302a-3p, hsa-miR-302b-3p, hsa-miR-302d-3p, hsa-miR-302e, hsa-miR-3118, hsa-miR-3167, hsa-miR-3184-3p, hsa-miR-324-3p, hsa-miR-338-3p, hsa-miR-372-3p, hsa-miR-373-3p, hsa-miR-423-5p, hsa-miR-425-5p, hsa-miR-4512, hsa-miR-455-3p,
hsa-miR-4685-3p, hsa-miR-4767, hsa-miR-489-3p, hsa-miR-520a-5p, hsa-miR-520b-3p, hsa-miR-520c-3p, hsa-miR-520d-5p, hsa-miR-520e-3p, hsa-miR-532-3p, hsa-miR-542-3p, hsa-miR-7-2-3p, hsa-miR-758-3p, hsa-miR-876-5p
